ARRB2
Homo sapiens, Harmonizome dataset Pathway Commons Protein-Protein Interactions

arrestin, beta 2. Members of arrestin/beta-arrestin protein family are thought to participate in agonist-mediated desensitization of G-protein-coupled receptors and cause specific dampening of cellular responses to stimuli such as hormones, neurotransmitters, or sensory signals. Arrestin beta 2, like arrestin beta 1, was shown to inhibit beta-adrenergic receptor function in vitro. It is expressed at high levels in the central nervous system and may play a role in the regulation of synaptic receptors. Besides the brain, a cDNA for arrestin beta 2 was isolated from thyroid gland, and thus it may also be involved in hormone-specific desensitization of TSH receptors. Multiple alternatively spliced transcript variants encoding different isoforms have been found for this gene. [provided by RefSeq, Mar 2012] (NCBI Entrez Gene Database, 409)

Link: http://www.ncbi.nlm.nih.gov/gene/409
Set type: interacting protein
Association: protein-protein associations from low-throughput or high-throughput protein-protein interaction data
Measurement: association by data aggregation

Genes (511):
CHRM1 SPTAN1 RPN2 FLCN MOB1A HSPA8 PES1 HDLBP SMARCC2 GOLGA1 DNM1 CCT6A CSNK2A1 ADRB1 GNAQ ERH PIK3C2A AP3D1 ACACA CTTN TUBA4A NUCLEOLIN EIF3L PRMT1 CTSB
ARHGEF11 WNT5A WDR26 PPM1B KTN1 RPL6 TBXA2R FZD9 SMG6 RPL11 RAC1 H4C6 TRAF3 HDAC2 OSBPL3 GRK5 RPL35 CDK7 SF3B3 WNT7B RPA1 PPP2CA DGKZ HSPA5 EIF3A
PFKFB3 ENG FECH ILF3 RPS2 USP24 IFT122 PLA1A CAPZA2 DVL3 WNT9B WNT10B UBB STK38 RPL22 RPL35A YBX1 ARHGAP17 NONO CUL5 PDE4D CDK4 PABPC3 FZD8 EIF3K
NKTR CLTA PTCH2 AKT1 PTBP1 CPNE1 VIM POLR1F FZD1 RPL36 TPM4 DNAH3 POLR1G AFDN FZD4 MED8 GAPDH PHKA2 WNT2B NSUN2 DVL1 APLP1 ARF6 RPS6 EIF3F
AGTR1 MYH10 GNA11 MAP3K1 ATR AVPR1A ANAPC2 NOP10 LIMD1 COPRS DOK1 HCRTR1 WNT10A POLR2E MRPL44 CHUK CAPZA1 OPRD1 SPINDOC ITCH SNRPD1 NRF1 RANBP9 BSN DDX1
KPNA4 SLC9A5 MAPK11 ARHGEF12 FASN BOLA2 CLIC1 STXBP5 YWHAQ NAA10 CSNK2A2 DGKG H3-3A RPL15 MAPK10 LRP1B SPIN3 ZRANB2 AKAP5 GRB2 WDR77 EEF2 WNT11 XRCC5 POLR1A
SRC DIAPH1 IKBKB TRIM28 RAB5C PRMT5 VPS35 FYN CLNS1A EPB41L3 KIF3A H2AC21 RPS27A USP33 RAF1 DKC1 TRAF6 HNRNPK FNIP1 MAPK14 NPM1 PTGDS AP3B2 MYC KCTD3
CLTB DVL2 HGS CFL1 ROCK1 STUB1 NDUFS1 MAP3K5 SERBP1 PPP2R1A H1-2 G3BP1 POLE WNT8B AP2M1 CALD1 ACTC1 RXFP1 CTNNA1 FZD5 AKT2 CSNK1A1L SPIN1 HNRNPF SF3A3
ARPC5L EIF3D CAMK2D CSNK1E RPL28 RRM2 BACH2 RPLP0 DHRS2 HSPA1L SPTBN1 KPNB1 HNRNPM MYH9 CXCL12 PRP4K TMPO CPNE8 H1-1 YWHAE C5AR1 ANXA2 SRRM2 YES1 WNT6
PDIA6 MCM6 HNRNPR MYL12B WNT2 NEDD4 HNRNPA3 MCM4 ILK ADGRB1 EIF3C HSPA7 SMO DCD SDC3 XRCC6 PTPA IGF2BP2 EIF3I RPL26 IGF1R HSPA9 HNRNPD STK38L UBA52
PRKN AP2A1 EDNRA RAB5A PSIP1 THRAP3 RPS3 ACTG2 ADRB2 FZD3 DDX27 RPL19 RPS7 PPIA DHX15 RUVBL1 PAK5 CALM1 RPL3 BOP1 TUBB HSP90AA1 PIK3R2 HNRNPA1 CDK3
UBR4 GSK3B POTEKP ACTB ARRDC3 HTR2C YWHAZ RPS19 POLE3 RAMP1 DRD4 G3BP2 AP2B1 YWHAH STC2 BCLAF1 NOP56 RPL31 TGFBR3 AKAP9 ANKZF1 HSP90AB1 MCM3 PABPC4 IGF2BP1
KIF2C EIF4B EIF2AK4 MAP3K7 HNRNPU NTSR1 WNT8A LRP11 ARRB1 SCYL2 TUBA1A EFTUD2 PPP1R12A POLR1C CYTH1 PRKACA ROR2 RPS4X TAB1 ALYREF CNGA3 STAT1 CXCR3 TRH RANGAP1
TUBB3 MRPL43 MYL6 C1QBP SNRPD2 CCR5 UBR5 SUCLA2 TYSND1 OXTR LEO1 CTNND1 WNT4 H1-10 DDX3X CYTH2 CAPN1 ATP5F1B WNT1 RAB1A ZYX CPA1 ACTBL2 TMOD3 YWHAG
FZD2 PELO RPS3A GNA15 EEF1A1 MAP2K1 RPL4 RPS17 PTAFR MAP3K14 CDC42 CXCL10 ARR3 CXCL11 WEE1 ARHGAP32 GSN PRPF4 TCOF1 MYOCD CDK13 LRP5 NDUFS7 FZD6 NAP1L1
GPR3 TUBB2A HTATSF1 CSNK1D RPS13 RPL30 P4HB CSNK1A1 DMD DDX5 CALCRL CXCR4 HNRNPA0 RPL7 HSPA6 TUBB4A RPL7L1 DBN1 RPL12 NHERF1 POLR1B MAPK9 CENPF WNT7A LIMK1
H2AX WNT5B GNA14 ARPC5 H2BC17 MAX TUBB4B AVPR2 FBL CLTC RPLP2 TUBA1C FZD10 CSK CXCL9 SF3B1 KCNAB1 PTGER2 TUBA8 SIRT1 LRP4 POLR1E VCP RPL14 S100A9
PPM1A YWHAB MAPK3 WNT3A DYNC1H1 AP1B1 SUFU CARM1 DPY30 HNRNPA2B1 ACTA1 RAB11FIP5 MCM7 TRPV4 MAPK1 WNT16 ADGRG1 DGKH HSPA1B PTGES3 LBR GCG RPL21 LHCGR BICD2
RGS3 TUBA3C KPNA3 LRP6 WNT3 ARHGAP21 H2AC13 RPS8 DGKE HNRNPC MAP2K4 INA FZD7 HNRNPH1 MPRIP KIF26A IDH3A CSNK1G2 SF3B2 NFKBIA NTS RALGDS UBC LIMA1 MYO1C
NUDC CSN2 MAP1B ARRDC4 HNRNPH2 ZNRD2 YBX3 MDM2 MYH1 RPL7A NOLC1 FLNA AP2A2 CSNK1G3 RBM10 PABPC1 CKAP4 EEF1A2 EIF3H SAG AP3B1 RPLP1 HIPK3 RPL18 INSR
ATP5F1A SFPQ TTN PKM SDHA SRPK2 CTPS1 EIF3E GLI1 ARHGEF6 WNT9A
